Organism: Homo sapiens
Source: Enrichr library lncHUB lncRNA Co-Expression
Set type: genes whose expression correlates most with the named gene across public RNA-seq samples
Resource: https://amp.pharm.mssm.edu/lnchub/

Genes (100):
- SMG1 (SMG1 nonsense mediated mRNA decay associated PI3K related kinase)
- HELZ (helicase with zinc finger)
- ROCK2 (Rho associated coiled-coil containing protein kinase 2)
- SLC60A2 (solute carrier family 60 member 2)
- DGKH (diacylglycerol kinase eta)
- BDP1 (BDP1 general transcription factor IIIB subunit)
- XRN1 (5'-3' exoribonuclease 1)
- UBN2 (ubinuclein 2)
- CHD9 (chromodomain helicase DNA binding protein 9)
- RC3H1 (ring finger and CCCH-type domains 1)
- TAS2R46 (taste 2 receptor member 46)
- SHPRH (SNF2 histone linker PHD RING helicase)
- AGO3 (argonaute RISC catalytic component 3)
- INO80D (INO80 complex subunit D)
- PUS7L (pseudouridine synthase 7 like)
- SPDYE2B (speedy/RINGO cell cycle regulator family member E2B)
- SPATA31G1 (SPATA31 subfamily G member 1)
- ARL13A (ARF like GTPase 13A)
- VPS13C (vacuolar protein sorting 13 homolog C)
- RIF1 (replication timing regulatory factor 1)
- EEA1 (early endosome antigen 1)
- GPR52 (G protein-coupled receptor 52)
- TNRC6B (trinucleotide repeat containing adaptor 6B)
- PHC3 (polyhomeotic homolog 3)
- TAS2R43 (taste 2 receptor member 43)
- TMPPE (transmembrane protein with metallophosphoesterase domain)
- TAS2R13 (taste 2 receptor member 13)
- ZNF518A (zinc finger protein 518A)
- NFAT5 (nuclear factor of activated T cells 5)
- ATAD2B (ATPase family AAA domain containing 2B)
- ERCC6L2 (ERCC excision repair 6 like 2)
- XPO4 (exportin 4)
- BAZ2B (bromodomain adjacent to zinc finger domain 2B)
- ATRX (ATRX chromatin remodeler)
- VPS13A (vacuolar protein sorting 13 homolog A)
- ANKRD61 (ankyrin repeat domain 61)
- ATAD5 (ATPase family AAA domain containing 5)
- LNPEP (leucyl and cystinyl aminopeptidase)
- TAS2R30 (taste 2 receptor member 30)
- BRCA2 (BRCA2 DNA repair associated)
- ZNF292 (zinc finger protein 292)
- TAS2R3 (taste 2 receptor member 3)
- SPDYE1 (speedy/RINGO cell cycle regulator family member E1)
- PROX2 (prospero homeobox 2)
- PTBP3 (polypyrimidine tract binding protein 3)
- HYCC2 (hyccin PI4KA lipid kinase complex subunit 2)
- ANKAR (ankyrin and armadillo repeat containing)
- ZNF782 (zinc finger protein 782)
- GCNT7 (glucosaminyl (N-acetyl) transferase family member 7)
- FSIP2 (fibrous sheath interacting protein 2)
- FRYL (FRY like transcription coactivator)
- USP45 (ubiquitin specific peptidase 45)
- ANKRD36B (ankyrin repeat domain 36B)
- CLDN20 (claudin 20)
- ZNF800 (zinc finger protein 800)
- KDM7A (lysine demethylase 7A)
- ZNF207 (zinc finger protein 207)
- RPA4 (replication protein A4)
- INTS6 (integrator complex subunit 6)
- BTBD18 (BTB domain containing 18)
- ABHD18 (abhydrolase domain containing 18)
- MAP3K2 (mitogen-activated protein kinase kinase kinase 2)
- SPDYE5 (speedy/RINGO cell cycle regulator family member E5)
- ZNF808 (zinc finger protein 808)
- DIAPH2 (diaphanous related formin 2)
- C11orf65 (chromosome 11 open reading frame 65)
- RPS6KA3 (ribosomal protein S6 kinase A3)
- TAS2R4 (taste 2 receptor member 4)
- NSUN3 (NOP2/Sun RNA methyltransferase 3)
- USF3 (upstream transcription factor family member 3)
- CD200R1L (CD200 receptor 1 like)
- SPDYE16 (speedy/RINGO cell cycle regulator family member E16)
- N4BP2L2 (NEDD4 binding protein 2 like 2)
- TSSK4 (testis specific serine kinase 4)
- TET2 (tet methylcytosine dioxygenase 2)
- NUFIP2 (nuclear FMR1 interacting protein 2)
- INVS (inversin)
- BRWD3 (bromodomain and WD repeat domain containing 3)
- GPR82 (G protein-coupled receptor 82)
- ZNF81 (zinc finger protein 81)
- BIRC6 (baculoviral IAP repeat containing 6)
- SPDYE2 (speedy/RINGO cell cycle regulator family member E2)
- ZNF280C (zinc finger protein 280C)
- OCLM
- LCOR (ligand dependent nuclear receptor corepressor)
- ANKRD36 (ankyrin repeat domain 36)
- TAS2R50 (taste 2 receptor member 50)
- TAS2R19 (taste 2 receptor member 19)
- RLIM (ring finger protein, LIM domain interacting)
- ZNF460 (zinc finger protein 460)
- EBLN2 (endogenous Bornavirus like nucleoprotein 2)
- SPDYE6 (speedy/RINGO cell cycle regulator family member E6)
- RBM41 (RNA binding motif protein 41)
- TYW5 (tRNA-yW synthesizing protein 5)
- ZNF484 (zinc finger protein 484)
- PRSS48 (serine protease 48)
- ZNF852 (zinc finger protein 852)
- DNAJB14 (DnaJ heat shock protein family (Hsp40) member B14)
- FOXN2 (forkhead box N2)
- POU5F2 (POU domain class 5, transcription factor 2)

Gene list: DIAPH2-AS1
